nucleosome assembly
Mus musculus, miEAA, miRPathDB GO Biological process mature

microRNAs (3):
- mmu-miR-1a-3p
- mmu-miR-206-3p
- mmu-miR-222-3p
